Organism: Homo sapiens
Source: Harmonizome dataset HMDB Metabolites of Enzymes
Set type: metabolite
Association: protein-metabolite associations by manual literature curation
Measurement: association by literature curation

Genes (34):
- PLB1 (phospholipase B1)
- MGLL (monoglyceride lipase)
- LIPA (lipase A, lysosomal acid type)
- PNPLA3 (patatin like domain 3, 1-acylglycerol-3-phosphate O-acyltransferase)
- MTTP (microsomal triglyceride transfer protein)
- DGAT2 (diacylglycerol O-acyltransferase 2)
- CPT2 (carnitine palmitoyltransferase 2)
- APOA1 (apolipoprotein A1)
- LIPG (lipase G, endothelial type)
- MOGAT1 (monoacylglycerol O-acyltransferase 1)
- PNPLA4 (patatin like domain 4, phospholipase and triacylglycerol lipase)
- LPL (lipoprotein lipase)
- PNLIPRP1 (pancreatic lipase related protein 1)
- P4HB (prolyl 4-hydroxylase subunit beta)
- LIPE (lipase E, hormone sensitive type)
- CES1 (carboxylesterase 1)
- LIPC (lipase C, hepatic type)
- PNLIP (pancreatic lipase)
- APOA5 (apolipoprotein A5)
- PNLIPRP2 (pancreatic lipase related protein 2 (gene/pseudogene))
- CETP (cholesteryl ester transfer protein)
- CD36 (CD36 molecule (CD36 blood group))
- MOGAT3 (monoacylglycerol O-acyltransferase 3)
- LIPF (lipase F, gastric type)
- MOGAT2 (monoacylglycerol O-acyltransferase 2)
- CEL (carboxyl ester lipase)
- DGAT1 (diacylglycerol O-acyltransferase 1)
- SLC27A1 (solute carrier family 27 member 1)
- APOA4 (apolipoprotein A4)
- CPT1B (carnitine palmitoyltransferase 1B)
- CPT1A (carnitine palmitoyltransferase 1A)
- APOC3 (apolipoprotein C3)
- APOB (apolipoprotein B)
- APOE (apolipoprotein E)

Set: TG(20:5(5Z,8Z,11Z,14Z,17Z)/22:4(7Z,10Z,13Z,16Z)/20:5(5Z,8Z,11Z,14Z,17Z))
Link: http://www.hmdb.ca/metabolites/HMDB55769
